Relations of Homo sapiens HSD17B12 in MSigDB transcription factor motif sets, through Pathway Commons

HSD17B12 has its expression controlled by PCBP1.